# otic vesicle morphogenesis

Organism: Danio rerio
Source: FishEnrichr library Phenotype GeneRIF Predicted zscore
Set type: genes predicted for the term from their co-expression with genes already linked to it

Genes (87):
- fzd2 (frizzled class receptor 2)
- bmp2b (bone morphogenetic protein 2b)
- actl6a (actin like 6A)
- boc (BOC cell adhesion associated, oncogene regulated)
- wls (Wnt ligand secretion mediator)
- lfng (LFNG O-fucosylpeptide 3-beta-N-acetylglucosaminyltransferase)
- lft1 (lefty1)
- id1 (inhibitor of DNA binding 1, HLH protein)
- apela (apelin receptor early endogenous ligand)
- mych (myelocytomatosis oncogene homolog)
- sox11a (SRY-box transcription factor 11a)
- ephb4b (eph receptor B4b)
- yap1 (Yes1 associated transcriptional regulator)
- rbmx (RNA binding motif protein X-linked)
- rac1a (Rac family small GTPase 1a)
- pcdh18b (protocadherin 18b)
- ctcf (CCCTC-binding factor (zinc finger protein))
- ezh2 (enhancer of zeste 2 polycomb repressive complex 2 subunit)
- sfrp1a (secreted frizzled-related protein 1a)
- vox (ventral homeobox)
- smo (smoothened, frizzled class receptor)
- akap12b (A-kinase anchoring protein 12b)
- igf2bp1 (insulin like growth factor 2 mRNA binding protein 1)
- hmcn2 (hemicentin 2)
- ssrp1a (structure specific recognition protein 1a)
- ccnd1 (cyclin D1)
- efnb2b (ephrin B2b)
- tbx16 (T-box transcription factor 16)
- krt8 (keratin 8)
- lamb1a (laminin subunit beta 1a)
- slc43a1a (solute carrier family 43 member 1a)
- pes1 (pescadillo ribosomal biogenesis factor 1)
- cdkn1ca (cyclin dependent kinase inhibitor 1Ca)
- fgf10a (fibroblast growth factor 10a)
- e2f7 (E2F transcription factor 7)
- tfap2c (transcription factor AP-2 gamma (activating enhancer binding protein 2 gamma))
- sae1 (SUMO1 activating enzyme subunit 1)
- ddx39ab (DExD-box helicase 39Ab)
- cyp26a1 (cytochrome P450 family 26 subfamily A member 1)
- tdgf1 (teratocarcinoma-derived growth factor 1)
- snai1a (snail family zinc finger 1a)
- fbl (fibrillarin rRNA 2'-O-methyltransferase)
- gpc4 (glypican 4)
- itga5 (integrin subunit alpha 5)
- dvl2 (dishevelled segment polarity protein 2)
- smarca4a (SWI/SNF related BAF chromatin remodeling complex subunit ATPase 4a)
- ror2 (receptor tyrosine kinase-like orphan receptor 2)
- foxi1 (forkhead box i1)
- irx7 (iroquois homeobox 7)
- ajuba (ajuba LIM protein)
- asb11 (ankyrin repeat and SOCS box containing 11)
- dlx3b (distal-less homeobox 3b)
- nucleolin (nucleolin multifunctional protein)
- sox11b (SRY-box transcription factor 11b)
- dld (deltaD)
- sall4 (spalt-like transcription factor 4)
- vangl2 (VANGL planar cell polarity protein 2)
- ewsr1a (EWS RNA binding protein 1a)
- ybx1 (Y box binding protein 1)
- arf1 (ARF GTPase 1)
- snu13b (SNU13 homolog, small nuclear ribonucleoprotein b (U4/U6.U5))
- gar1 (GAR1 ribonucleoprotein)
- itga8 (integrin subunit alpha 8)
- hdac1 (histone deacetylase 1)
- etv4 (ETS variant transcription factor 4)
- crabp2b (cellular retinoic acid binding protein 2, b)
- bms1 (BMS1 ribosome biogenesis factor)
- elavl1a (ELAV like RNA binding protein 1a)
- tp53 (tumor protein p53)
- kri1 (KRI1 homolog)
- nipblb (NIPBL cohesin loading factor b)
- fzd7a (frizzled class receptor 7a)
- cdon (cell adhesion associated, oncogene regulated)
- fgf3 (fibroblast growth factor 3)
- stm (starmaker)
- hes1 (hes family bHLH transcription factor 1)
- pou5f3 (POU domain, class 5, transcription factor 3)
- ism1 (isthmin 1)
- amotl2a (angiomotin like 2a)
- dkc1 (dyskerin pseudouridine synthase 1)
- alcamb (activated leukocyte cell adhesion molecule b)
- hes3 (hes family bHLH transcription factor 3)
- wnt5b (wingless-type MMTV integration site family, member 5b)
- fgfr1a (fibroblast growth factor receptor 1a)
- pnn (pinin, desmosome associated protein)
- fzd7b (frizzled class receptor 7b)
- nog1 (noggin 1)
